purine ribonucleotide catabolic process (GO:0009154)
Caenorhabditis elegans, WormEnrichr library Coexpression Predicted GO Biological Process 2018

Set type: genes predicted for the term from their co-expression with genes already linked to it

Genes (192):
let-756, dlk-1, lgc-30, gpa-7, Y70G10A.3, nlg-1, C01C4.3, kin-29, twk-39, vab-19, ceh-18, lgc-56, unc-43, nlp-14, nkb-1, dyn-1, unc-10, kin-2, unc-64, nkb-3, egl-8, ncr-1, slo-1, ptl-1, got-1.2,
amt-3, camt-1, abts-3, lin-18, klu-2, nca-2, snf-3, mca-3, rig-6, pept-3, lgc-39, olrn-1, ceh-14, pxl-1, trp-2, K09E9.4, klf-1, egl-4, tbc-8, gar-1, egl-21, egl-2, aat-5, acy-4, cccp-1,
mec-18, gnrr-4, smp-2, tom-1, gbb-1, cca-1, gpa-3, par-1, scd-2, madf-9, B0303.11, kin-1, trp-1, dop-2, hif-1, marc-5, npr-16, dop-1, daf-7, lin-14, aex-3, daf-5, unc-36, egl-19, mef-2,
unc-7, hda-4, nlp-1, cpna-5, aldo-1, lfe-2, bar-1, kvs-1, egl-10, R07E3.1, abt-2, gon-1, unc-18, nhl-1, cha-1, unc-9, adt-2, fbl-1, ida-1, tat-2, cdka-1, dop-3, F10E7.9, kcc-2, unc-32,
unc-2, rab-3, gpcp-1, ace-2, snt-4, jnk-1, pde-4, dkf-2, unc-58, F21D12.3, glc-3, nhr-6, acy-3, eat-4, rbf-1, jph-1, dop-5, unc-82, mec-1, gon-2, mgl-2, tpa-1, twk-8, unc-49, unc-103,
madd-4, cab-1, tax-6, mrp-1, unc-77, unc-53, unc-79, tub-2, mgl-3, unc-104, eat-6, jun-1, npr-27, nhx-8, ser-3, qui-1, pde-6, ncx-4, flp-9, lgc-50, tmc-1, unc-25, slo-2, plc-1, unc-80,
snt-5, dgk-1, ckr-2, prk-1, prdh-1, trk-1, mbl-1, rimb-1, gar-2, clip-1, zfh-2, grk-2, avr-15, twk-7, catp-7, daf-37, cpna-1, tyra-3, lin-2, unc-68, gcy-28, unc-31, sbt-1, flp-1, gbb-2,
cal-4, trak-1, unc-73, sma-10, pde-3, pdfr-1, gap-1, saeg-1, pck-1, pgp-3, unc-13, kcnl-2, npr-28, K02F3.2, nep-2, unc-14, twk-17
